Organism: Canis lupus familiaris
Source: Gene Ontology annotations
Aspect: biological process
Evidence codes: IBA biological aspect of ancestor; IEA electronic annotation

Genes annotated directly (3):
- NRP2 (neuropilin 2): involved in, IEA
- NPR2 (natriuretic peptide receptor 2): involved in, IEA
- SEMA3F (semaphorin 3F): involved in, IEA

Genes annotated directly: involved in, IBA; IEA (5):
NGF NTF3 DAG1 NTF4 BDNF

Further genes annotated to more specific terms (27):
- ACKR3 (atypical chemokine receptor 3)
- ATP8B1 (ATPase phospholipid transporting 8B1)
- CHD7 (chromodomain helicase DNA binding protein 7)
- CTNNB1 (catenin beta 1)
- EDN1 (endothelin 1)
- EDNRA (endothelin receptor type A)
- FBXO45 (F-box protein 45)
- GABRA5 (gamma-aminobutyric acid type A receptor subunit alpha5)
- GABRB2 (gamma-aminobutyric acid type A receptor subunit beta2)
- GABRB3 (gamma-aminobutyric acid type A receptor subunit beta3)
- HOXA1 (homeobox A1)
- ISL1 (ISL LIM homeobox 1)
- MAFB (MAF bZIP transcription factor B)
- NEUROG1 (neurogenin 1)
- NPTX1 (neuronal pentraxin 1)
- NTRK1 (neurotrophic receptor tyrosine kinase 1)
- PHOX2A (paired like homeobox 2A)
- PLXNA1 (plexin A1)
- PLXNA3 (plexin A3)
- PLXNA4 (plexin A4)
- POU4F1 (POU class 4 homeobox 1)
- PRKCG (protein kinase C gamma)
- SIX4 (SIX homeobox 4)
- SULF1 (sulfatase 1)
- SULF2 (sulfatase 2)
- TIFAB (TIFA inhibitor)
- TMEM126A (transmembrane protein 126A)

GO term: nerve development
The process whose specific outcome is the progression of a nerve over time, from its formation to the mature structure.
Identifier: GO:0021675
Parent terms: is a animal gross anatomical part developmental process; part of nervous system development
Child terms with annotated genes: cranial nerve development (19); nerve maturation (2); innervation (13)
